GO0022407 regulation of cell cell adhesion
Mus musculus, miEAA, miRWalk GO mature

microRNAs (14):
- mmu-miR-541-5p
- mmu-miR-19b-3p
- mmu-miR-7b-5p
- mmu-miR-26b-5p
- mmu-miR-96-5p
- mmu-miR-340-5p
- mmu-miR-149-5p
- mmu-miR-301b-3p
- mmu-miR-9-5p
- mmu-let-7b-5p
- mmu-miR-190a-5p
- mmu-miR-362-5p
- mmu-miR-17-5p
- mmu-miR-26a-5p
